larval locomotory behavior
Danio rerio, ZFIN single-gene phenotypes, by affected structure or process

Locomotory behavior in a larval (immature) organism.

Identifier: GO:0008345
Synonyms: larval locomotory behaviour
Parent terms: is a locomotory behavior; is a larval behavior
Aspect: biological process

Genes whose perturbation gives this phenotype (93):
- slp: (decreased rate) slp<tq235c/tq235c> ZDB-PUB-970210-34
- sncgb (synuclein, gamma b (breast cancer-specific protein 1)): (decreased occurrence) AB + MO1-sncgb + MO2-sncgb ZDB-PUB-111201-3
- scn8aa (sodium channel, voltage gated, type VIII, alpha subunit a): (decreased occurrence) WT + MO5-scn8aa ZDB-PUB-070813-28; (decreased occurrence) WT + MO7-scn8aa ZDB-PUB-070813-28; (decreased occurrence) WT + MO6-scn8aa ZDB-PUB-070813-28
- psd2 (pleckstrin and Sec7 domain containing 2): (process quality) WT + MO1-psd2 ZDB-PUB-151109-1
- unm_tm271b: (decreased rate) unm_tm271b<tm271b/tm271b> ZDB-PUB-970210-34
- myo7aa (myosin VIIAa): (process quality) myo7aa<tr202/tr202> ZDB-PUB-970210-34; (process quality) myo7aa<tc320b/tc320b> ZDB-PUB-970210-34; (process quality) myo7aa<ty220/ty220> ZDB-PUB-970210-34
- dmd (dystrophin): (decreased rate) dmd<tj7/tj7> ZDB-PUB-970210-34; (decreased rate) dmd<ta222a/ta222a> ZDB-PUB-970210-34; (decreased rate) dmd<tm90c/tm90c> ZDB-PUB-970210-34
- unm_tm90d: (process quality) unm_tm90d<tm90d/tm90d> ZDB-PUB-970210-34
- slw: (decreased rate) slw<tl225b/tl225b> ZDB-PUB-970210-34
- sncb (synuclein, beta): (decreased occurrence) AB + MO1-sncb + MO2-sncb ZDB-PUB-111201-3
- cln3 (CLN3 lysosomal/endosomal transmembrane protein, battenin): (process quality) TL + MO1-cln3 ZDB-PUB-160622-4
- pdhb (pyruvate dehydrogenase E1 subunit beta): (process quality) pdhb<tp89/tp89> ZDB-PUB-970210-34
- sne: (decreased rate) sne<tt253/tt253> ZDB-PUB-970210-34
- tmod4 (tropomodulin 4 (muscle)): (decreased occurrence) tmod4<hu3530/hu3530> ZDB-PUB-100504-24
- lingo1b (leucine rich repeat and Ig domain containing 1b): (decreased process quality) WT + MO2-lingo1b ZDB-PUB-140102-9
- fktn (fukutin): (disrupted) y1Tg + MO2-fktn ZDB-PUB-110921-31
- setd5 (SET domain containing 5): (process quality) WT + MO2-setd5 ZDB-PUB-151109-1; (decreased process quality) setd5<zf3885/+> ZDB-PUB-230109-11
- smyd1b (SET and MYND domain containing 1b): (process quality) smyd1b<tm123a/tm123a> ZDB-PUB-970210-34; (process quality) smyd1b<to241a/to241a> ZDB-PUB-970210-34
- unm_tt254b: (decreased rate) unm_tt254b<tt254b/tt254b> ZDB-PUB-970210-34
- sqstm1 (sequestosome 1): (process quality) WT + MO4-sqstm1 ZDB-PUB-141121-2; (process quality) WT + MO3-sqstm1 ZDB-PUB-141121-2
- tdo: (process quality) tdo<tp8/tp8> ZDB-PUB-970210-34; (process quality) tdo<tm267e/tm267e> ZDB-PUB-970210-34; (process quality) tdo<th208/th208> ZDB-PUB-970210-34; 7 more
- buf: (decreased rate) buf<ti209/ti209> ZDB-PUB-970210-34; (decreased rate) buf<ts215/ts215> ZDB-PUB-970210-34; (decreased rate) buf<ts246/ts246> ZDB-PUB-970210-34; 2 more
- csm: (process quality) csm<tr279/tr279> ZDB-PUB-970210-34
- prdm1a (PR domain containing 1a, with ZNF domain): (process quality) prdm1a<tp39/tp39> ZDB-PUB-970210-34
- shha (sonic hedgehog signaling molecule a): (process quality) shha<tbq70/tbq70> ZDB-PUB-970210-34; (process quality) shha<tq252/tq252> ZDB-PUB-970210-34; (process quality) shha<tbx392/tbx392> ZDB-PUB-970210-34
- sky: (decreased rate) sky<ts254/ts254> ZDB-PUB-970210-34
- ap4s1 (adaptor related protein complex 4 subunit sigma 1): (process quality) AB + MO2-ap4s1 ZDB-PUB-200403-194
- pcdh15a (protocadherin-related 15a): (process quality) pcdh15a<tc256e/tc256e> ZDB-PUB-970210-34
- dnm2a (dynamin 2a): (decreased occurrence) AB + MO2-dnm2a ZDB-PUB-130308-23
- mah: (decreased rate) mah<tm127b/tm127b> ZDB-PUB-970210-34
- unm_tb222c: (decreased rate) unm_tb222c<tb222c/tb222c> ZDB-PUB-970210-34
- thnsl2 (threonine synthase-like 2): (process quality) WT + MO1-thnsl2 ZDB-PUB-151109-1
- sml: (decreased rate) sml<tg252/tg252> ZDB-PUB-970210-34; (decreased rate) sml<tt279b/tt279b> ZDB-PUB-970210-34
- cyfip2 (cytoplasmic FMR1 interacting protein 2): (disrupted) cyfip2<sa1556/sa1556> (TL) ZDB-PUB-120207-1; (process quality) cyfip2<tr230b/tr230b> ZDB-PUB-970210-34; (process quality) cyfip2<ta229f/ta229f> ZDB-PUB-970210-34
- tectb (tectorin beta): (disrupted) WT + MO1-tectb ZDB-PUB-110811-36
- ap1s1 (adaptor related protein complex 1 subunit sigma 1): (disrupted) WT + MO1-ap1s1 ZDB-PUB-081217-12
- f11r.1 (F11 receptor, tandem duplicate 1): (decreased rate) jam<tr254a/tr254a> ZDB-PUB-970210-34
- tnni2a.4 (troponin I type 2a (skeletal, fast), tandem duplicate 4): (decreased occurrence) tnni2a.4<sa58/sa58> ZDB-PUB-100504-26
- cep192 (centrosomal protein 192): (disrupted) cep192<sa875/sa875> (TL) ZDB-PUB-120207-1
- extl3 (exostosin like glycosyltransferase 3): (process quality) extl3<tw24/tw24> ZDB-PUB-970210-34; (process quality) extl3<tm4/tm4> ZDB-PUB-970210-34; (process quality) extl3<tm317c/tm317c> ZDB-PUB-970210-34; 5 more
- col6a1 (collagen, type VI, alpha 1): (decreased process quality) WT + MO1-col6a1 ZDB-PUB-220108-3
- wwc1 (WW and C2 domain containing 1): (process quality) WT + MO1-wwc1 ZDB-PUB-151109-1
- unm_tu238: (decreased rate) unm_tu238<tu238/tu238> ZDB-PUB-970210-34
- bch: (process quality) bch<ti282b/ti282b> ZDB-PUB-970210-34
- pol: (process quality) pol<ty124d/ty124d> ZDB-PUB-970210-34; (process quality) pol<ti224/ti224> ZDB-PUB-970210-34; (process quality) pol<ty32b/ty32b> ZDB-PUB-970210-34
- cdh23 (cadherin related 23): (process quality) cdh23<tc317e/tc317e> ZDB-PUB-970210-34; (process quality) cdh23<tj264/tj264> ZDB-PUB-970210-34; (process quality) cdh23<tc242b/tc242b> ZDB-PUB-970210-34; 2 more
- rb1 (retinoblastoma 1): (rhythm quality) rb1<te226a/te226a> ZDB-PUB-970210-34; (rhythm quality) rb1<ty85d/ty85d> ZDB-PUB-970210-34
- emilin1a (elastin microfibril interfacer 1a): (process quality) AB + MO1-emilin1a ZDB-PUB-200125-12
- ap1b1 (adaptor related protein complex 1 subunit beta 1): (process quality) ap1b1<tm246a/tm246a> ZDB-PUB-970210-34
- pgap3 (post-GPI attachment to proteins phospholipase 3): (process quality) AB + MO1-pgap3 + MO4-tp53 ZDB-PUB-200731-13
- fkrp (fukutin related protein): (disrupted) y1Tg + MO1-fkrp ZDB-PUB-110921-31
- clx: (process quality) clx<tj244/tj244> ZDB-PUB-970210-34
- snap29 (synaptosome associated protein 29): (process quality) AB + MO1-snap29 ZDB-PUB-190206-10
- lama2 (laminin subunit alpha 2): (decreased rate) lama2<tk209/tk209> ZDB-PUB-970210-34; (decreased rate) lama2<teg15a/teg15a> ZDB-PUB-970210-34
- musk (muscle, skeletal, receptor tyrosine kinase): (decreased rate) musk<te314b/te314b> ZDB-PUB-970210-34
- unm_tg248c: (decreased rate) unm_tg248c<tg248c/tg248c> ZDB-PUB-970210-34
- unc45b (unc-45 myosin chaperone B): (arrested) unc45b<sb60/sb60> ZDB-PUB-070629-29; (arrested) WT + MO3-unc45b ZDB-PUB-070629-29; (disrupted) WT + MO3-unc45b ZDB-PUB-070629-29
- gba2 (glucosylceramidase beta 2): (process quality) WT + MO1-gba2 ZDB-PUB-130131-7
- ttn.1 (titin, tandem duplicate 1): (disrupted) WT + MO2-ttn.1 ZDB-PUB-061229-5; (disrupted) TL + MO4-ttn.1 ZDB-PUB-070813-8; (disrupted) TL + MO3-ttn.1 ZDB-PUB-070813-8
- unm_tm276d: (process quality) unm_tm276d<tm276d/tm276d> ZDB-PUB-970210-34
- sox32 (SRY-box transcription factor 32): (process quality) sox32<ta56/ta56> ZDB-PUB-970210-34
- dag1 (dystroglycan 1): (disrupted) y1Tg + MO1-dag1 ZDB-PUB-110921-31
- cct5 (chaperonin containing TCP1, subunit 5 (epsilon)): (decreased rate) cct5<tf212b/tf212b> ZDB-PUB-970210-34
- gli2a (GLI family zinc finger 2a): (process quality) gli2a<ty119/ty119> ZDB-PUB-970210-34; (process quality) gli2a<ty17a/ty17a> ZDB-PUB-970210-34
- prdm14 (PR domain containing 14): (decreased process quality) prdm14<gd1Gt/gd1Gt> ZDB-PUB-121127-3; (decreased process quality) WT + MO1-prdm14 ZDB-PUB-121127-3
- tur: (decreased rate) tur<tm158/tm158> ZDB-PUB-970210-34; (decreased rate) tur<te305/te305> ZDB-PUB-970210-34; (decreased rate) tur<tu216/tu216> ZDB-PUB-970210-34; 20 more
- cacna1da (calcium voltage-gated channel subunit alpha1 Da): (process quality) cacna1da<tc323d/tc323d> ZDB-PUB-970210-34
- fus (FUS DNA/RNA binding protein): (process quality) WT + MO1-fus ZDB-PUB-130710-11
- unm_te252: (decreased rate) unm_te252<te252/te252> ZDB-PUB-970210-34
- unm_tf228: (decreased rate) unm_tf228<tf228/tf228> ZDB-PUB-970210-34
- sum: (process quality) sum<tr6/tr6> ZDB-PUB-970210-34
- dus: (decreased rate) dus<tq250/tq250> ZDB-PUB-970210-34
- unm_tu254: (decreased rate) unm_tu254<tu254/tu254> ZDB-PUB-970210-34
- appb (amyloid beta precursor protein b): (increased rate) AB + MO5-appb ZDB-PUB-130722-16
- lamb2 (laminin subunit beta 2): (decreased rate) lamb2<te234/te234> ZDB-PUB-970210-34; (decreased rate) lamb2<tm272a/tm272a> ZDB-PUB-970210-34; (decreased rate) lamb2<tz212/tz212> ZDB-PUB-970210-34
- lmod3 (leiomodin 3 (fetal)): (decreased occurrence) AB + MO1-lmod3 + MO2-lmod3 ZDB-PUB-140925-3
- depdc5 (DEP domain containing 5, GATOR1 subcomplex subunit): (process quality) WT + MO2-depdc5 ZDB-PUB-180516-7
- nos1 (nitric oxide synthase 1 (neuronal)): (increased frequency) WT + MO1-nos1 ZDB-PUB-101222-37; (amplitude) WT + MO1-nos1 ZDB-PUB-101222-37
- pld1b (phospholipase D1b): (absent) pld1b<sa1311/sa1311> (TL) ZDB-PUB-120207-1
- zwa: (process quality) zwa<tp93/tp93> ZDB-PUB-970210-34; (process quality) zwa<tj213/tj213> ZDB-PUB-970210-34
- hsp90aa1.1 (heat shock protein 90 alpha family class A member 1, tandem duplicate 1): (arrested) WT + MO2-hsp90aa1.1 ZDB-PUB-070629-29
- robo3 (roundabout, axon guidance receptor, homolog 3 (Drosophila)): (rhythm quality) robo3<tx209/tx209> ZDB-PUB-970210-34; (rhythm quality) robo3<tw204/tw204> ZDB-PUB-970210-34; (rhythm quality) robo3<tg224a/tg224a> ZDB-PUB-970210-34
- cars1 (cysteinyl-tRNA synthetase 1): (absent) cars1<sa964/sa964> (TL) ZDB-PUB-120207-1
- ryr1b (ryanodine receptor 1b (skeletal)): (decreased process quality) ryr1b<mi340/mi340> ZDB-PUB-120316-2; (process quality) WT + MO4-ryr1b ZDB-PUB-110523-19
- disp1 (dispatched RND transporter family member 1): (process quality) disp1<tu214/tu214> ZDB-PUB-970210-34; (process quality) disp1<ty60/ty60> ZDB-PUB-970210-34; (process quality) disp1<tf18b/tf18b> ZDB-PUB-970210-34; 2 more
- hem: (decreased rate) hem<tt227b/tt227b> ZDB-PUB-970210-34; (decreased rate) hem<tt286b/tt286b> ZDB-PUB-970210-34
- fapz: (decreased rate) fapz<ta218/ta218> ZDB-PUB-970210-34; (decreased rate) fapz<tc222/tc222> ZDB-PUB-970210-34
- unm_tj254: (decreased rate) unm_tj254<tj254/tj254> ZDB-PUB-970210-34
- ttn.2 (titin, tandem duplicate 2): (absent) ttn.2<sa787/sa787> (TL) ZDB-PUB-120207-1; (disrupted) WT + MO2-ttn.2 ZDB-PUB-061229-5
- ruz: (decreased rate) ruz<tk258/tk258> ZDB-PUB-970210-34; (disrupted) ruz<tk258/tk258> (TL) ZDB-PUB-070813-8
- dcc (DCC netrin 1 receptor): (rhythm quality) dcc<ts239/ts239> ZDB-PUB-970210-34; (rhythm quality) dcc<tm272b/tm272b> ZDB-PUB-970210-34
- nomo (nodal modulator): (increased rate) nomo<zf3952/zf3952> ZDB-PUB-240123-5
- flii (FLII actin remodeling protein): (process quality) WT + MO1-flii ZDB-PUB-110523-19; (process quality) flii<mi372/mi372> ZDB-PUB-110523-19
